GLIS1 (GLIS family zinc finger 1)
Homo sapiens, TransmiR v3, ChIP-seq

Level 1: binding at a predicted promoter (273):
hsa-let-7f-2, hsa-mir-1-1, hsa-mir-101-1, hsa-mir-10395, hsa-mir-10397, hsa-mir-10400, hsa-mir-10523, hsa-mir-106b, hsa-mir-10a, hsa-mir-11399, hsa-mir-1182, hsa-mir-1184-1, hsa-mir-12116, hsa-mir-12122, hsa-mir-12124, hsa-mir-12132, hsa-mir-12133, hsa-mir-12136, hsa-mir-1226, hsa-mir-1227, hsa-mir-1231, hsa-mir-1237, hsa-mir-124-1, hsa-mir-124-3, hsa-mir-1257,
hsa-mir-126, hsa-mir-1271, hsa-mir-1296, hsa-mir-1302-10, hsa-mir-1302-3, hsa-mir-1302-5, hsa-mir-1303, hsa-mir-132, hsa-mir-133a-2, hsa-mir-144, hsa-mir-150, hsa-mir-15a, hsa-mir-16-1, hsa-mir-181c, hsa-mir-181d, hsa-mir-1843, hsa-mir-191, hsa-mir-1910, hsa-mir-1913, hsa-mir-1914, hsa-mir-196b, hsa-mir-204, hsa-mir-212, hsa-mir-219a-1, hsa-mir-2276,
hsa-mir-23a, hsa-mir-24-2, hsa-mir-25, hsa-mir-26b, hsa-mir-27a, hsa-mir-2861, hsa-mir-3064, hsa-mir-30c-1, hsa-mir-30e, hsa-mir-3137, hsa-mir-3150a, hsa-mir-3155a, hsa-mir-3179-2, hsa-mir-3179-3, hsa-mir-3180-1, hsa-mir-3190, hsa-mir-3193, hsa-mir-3196, hsa-mir-3198-1, hsa-mir-3198-2, hsa-mir-3200, hsa-mir-3202-1, hsa-mir-320b-1, hsa-mir-326, hsa-mir-330,
hsa-mir-339, hsa-mir-33b, hsa-mir-342, hsa-mir-346, hsa-mir-34a, hsa-mir-3613, hsa-mir-3652, hsa-mir-3664, hsa-mir-3671, hsa-mir-3675, hsa-mir-3677, hsa-mir-3678, hsa-mir-3714, hsa-mir-378a, hsa-mir-3919, hsa-mir-3927, hsa-mir-3941, hsa-mir-3943, hsa-mir-3960, hsa-mir-3976, hsa-mir-425, hsa-mir-4252, hsa-mir-4257, hsa-mir-4258, hsa-mir-4260,
hsa-mir-4265, hsa-mir-4287, hsa-mir-4289, hsa-mir-4292, hsa-mir-4298, hsa-mir-4308, hsa-mir-4317, hsa-mir-4422, hsa-mir-4425, hsa-mir-4435-1, hsa-mir-4486, hsa-mir-4487, hsa-mir-4499, hsa-mir-449a, hsa-mir-449b, hsa-mir-449c, hsa-mir-4501, hsa-mir-4511, hsa-mir-4514, hsa-mir-4515, hsa-mir-4516, hsa-mir-4517, hsa-mir-451a, hsa-mir-4520-2, hsa-mir-4522,
hsa-mir-4530, hsa-mir-4637, hsa-mir-4644, hsa-mir-4645, hsa-mir-466, hsa-mir-4665, hsa-mir-4667, hsa-mir-4669, hsa-mir-4671, hsa-mir-4672, hsa-mir-4683, hsa-mir-4688, hsa-mir-4696, hsa-mir-4710, hsa-mir-4726, hsa-mir-4728, hsa-mir-4729, hsa-mir-4732, hsa-mir-4734, hsa-mir-4739, hsa-mir-4741, hsa-mir-4746, hsa-mir-4758, hsa-mir-4781, hsa-mir-4783,
hsa-mir-4785, hsa-mir-4793, hsa-mir-4794, hsa-mir-4796, hsa-mir-4800, hsa-mir-4802, hsa-mir-4803, hsa-mir-483, hsa-mir-484, hsa-mir-486-1, hsa-mir-489, hsa-mir-5003, hsa-mir-5004, hsa-mir-5047, hsa-mir-5087, hsa-mir-5088, hsa-mir-5191, hsa-mir-5194, hsa-mir-548aq, hsa-mir-548e, hsa-mir-548f-3, hsa-mir-548o-2, hsa-mir-548v, hsa-mir-551a, hsa-mir-559,
hsa-mir-568, hsa-mir-5684, hsa-mir-5690, hsa-mir-5692c-2, hsa-mir-5699, hsa-mir-5787, hsa-mir-579, hsa-mir-603, hsa-mir-604, hsa-mir-605, hsa-mir-606, hsa-mir-607, hsa-mir-6077, hsa-mir-6079, hsa-mir-6080, hsa-mir-612, hsa-mir-6129, hsa-mir-6132, hsa-mir-615, hsa-mir-629, hsa-mir-634, hsa-mir-642a, hsa-mir-647, hsa-mir-6501, hsa-mir-6505,
hsa-mir-6506, hsa-mir-6508, hsa-mir-6511a-1, hsa-mir-6513, hsa-mir-6516, hsa-mir-653, hsa-mir-661, hsa-mir-663a, hsa-mir-6716, hsa-mir-6728, hsa-mir-6730, hsa-mir-6732, hsa-mir-6733, hsa-mir-6736, hsa-mir-6737, hsa-mir-6742, hsa-mir-6746, hsa-mir-6754, hsa-mir-6756, hsa-mir-6757, hsa-mir-6763, hsa-mir-6770-1, hsa-mir-6777, hsa-mir-6782, hsa-mir-6787,
hsa-mir-6789, hsa-mir-6792, hsa-mir-6796, hsa-mir-6805, hsa-mir-6808, hsa-mir-6809, hsa-mir-6813, hsa-mir-6814, hsa-mir-6821, hsa-mir-6823, hsa-mir-6825, hsa-mir-6829, hsa-mir-6835, hsa-mir-6859-2, hsa-mir-6860, hsa-mir-6863, hsa-mir-6872, hsa-mir-6876, hsa-mir-6880, hsa-mir-6886, hsa-mir-6889, hsa-mir-6892, hsa-mir-7107, hsa-mir-7109, hsa-mir-7114,
hsa-mir-7156, hsa-mir-7160, hsa-mir-7161, hsa-mir-7162, hsa-mir-762, hsa-mir-7705, hsa-mir-7844, hsa-mir-7847, hsa-mir-7974, hsa-mir-7976, hsa-mir-8057, hsa-mir-8064, hsa-mir-9-2, hsa-mir-93, hsa-mir-935, hsa-mir-938, hsa-mir-940, hsa-mir-942, hsa-mir-943, hsa-mir-98, hsa-mir-9851, hsa-mir-9899, hsa-mir-9986

Level 2: binding at a promoter supported by high-throughput data (190):
hsa-mir-6810, hsa-mir-6836, hsa-mir-196a-1, hsa-mir-6786, hsa-mir-4733, hsa-mir-6875, hsa-mir-6767, hsa-mir-1278, hsa-mir-761, hsa-mir-4653, hsa-mir-6719, hsa-mir-198, hsa-mir-548t, hsa-mir-6780b, hsa-mir-340, hsa-let-7g, hsa-mir-185, hsa-mir-1181, hsa-mir-4438, hsa-mir-614, hsa-mir-6755, hsa-mir-3139, hsa-mir-558, hsa-mir-96, hsa-mir-3116-1,
hsa-mir-4281, hsa-mir-4641, hsa-mir-130b, hsa-mir-99b, hsa-mir-6797, hsa-mir-6766, hsa-mir-4724, hsa-mir-586, hsa-mir-5090, hsa-mir-1238, hsa-mir-33a, hsa-mir-4677, hsa-mir-6831, hsa-mir-103a-2, hsa-mir-6859-3, hsa-mir-4474, hsa-mir-1908, hsa-mir-4321, hsa-mir-3684, hsa-mir-6862-2, hsa-mir-3179-1, hsa-mir-2110, hsa-mir-9-3, hsa-mir-378d-2, hsa-mir-1180,
hsa-mir-8072, hsa-mir-6726, hsa-mir-4506, hsa-mir-4753, hsa-mir-4473, hsa-mir-3655, hsa-mir-5089, hsa-mir-320a, hsa-mir-182, hsa-mir-125a, hsa-mir-6894, hsa-mir-6734, hsa-mir-7855, hsa-mir-8077, hsa-mir-6856, hsa-mir-4799, hsa-mir-1281, hsa-mir-6759, hsa-mir-6751, hsa-mir-1256, hsa-mir-3115, hsa-mir-3183, hsa-mir-5687, hsa-mir-1322, hsa-mir-593,
hsa-mir-4738, hsa-mir-3912, hsa-mir-4655, hsa-mir-3659, hsa-mir-1915, hsa-mir-92b, hsa-mir-6830, hsa-mir-6882, hsa-mir-550a-2, hsa-let-7f-1, hsa-mir-636, hsa-mir-6807, hsa-mir-5682, hsa-mir-4639, hsa-mir-6862-1, hsa-mir-129-1, hsa-mir-638, hsa-mir-7106, hsa-mir-6827, hsa-mir-6864, hsa-mir-103a-1, hsa-mir-183, hsa-mir-3199-2, hsa-mir-6790, hsa-mir-6793,
hsa-mir-583, hsa-mir-1199, hsa-mir-4771-2, hsa-let-7a-1, hsa-mir-3926-1, hsa-mir-4744, hsa-mir-4742, hsa-mir-6515, hsa-mir-578, hsa-mir-5588, hsa-mir-1273d, hsa-mir-3179-4, hsa-mir-630, hsa-mir-6784, hsa-mir-6785, hsa-mir-618, hsa-mir-1289-1, hsa-mir-4512, hsa-mir-548ac, hsa-mir-4634, hsa-mir-6840, hsa-mir-21, hsa-mir-548c, hsa-mir-4295, hsa-mir-3135a,
hsa-mir-6895, hsa-mir-4423, hsa-mir-609, hsa-mir-580, hsa-mir-3654, hsa-mir-6855, hsa-mir-101-2, hsa-mir-4749, hsa-mir-4748, hsa-mir-6861, hsa-mir-6866, hsa-mir-711, hsa-mir-6729, hsa-mir-6741, hsa-mir-6818, hsa-mir-4434, hsa-mir-4647, hsa-mir-4470, hsa-mir-548h-3, hsa-mir-4449, hsa-let-7i, hsa-let-7d, hsa-mir-1224, hsa-mir-301b, hsa-mir-769,
hsa-mir-4797, hsa-mir-6832, hsa-mir-616, hsa-mir-6819, hsa-mir-4467, hsa-mir-5584, hsa-mir-4642, hsa-mir-567, hsa-mir-6843, hsa-mir-6075, hsa-mir-2909, hsa-mir-1343, hsa-mir-562, hsa-mir-4296, hsa-mir-551b, hsa-mir-1249, hsa-mir-548an, hsa-mir-3178, hsa-mir-577, hsa-mir-4751, hsa-mir-641, hsa-mir-550a-1, hsa-mir-6761, hsa-mir-6125, hsa-let-7e,
hsa-mir-4504, hsa-mir-6865, hsa-mir-6735, hsa-mir-613, hsa-mir-6774, hsa-mir-4747, hsa-mir-5585, hsa-mir-3917, hsa-mir-617, hsa-mir-4285, hsa-mir-3128, hsa-mir-4304, hsa-mir-6879, hsa-mir-6885, hsa-mir-7110
